Organism: Homo sapiens
Source: CellMarker 2.0
Tissue: Kidney
Condition: normal

Marker genes (10):
- ALOX5AP (arachidonate 5-lipoxygenase activating protein): review (PMID 34843404)
- Ccl6: review (PMID 34843404)
- Ccl9: review (PMID 34843404)
- Cd209a: review (PMID 34843404)
- CD74 (CD74 molecule): review (PMID 34843404)
- CTSS (cathepsin S): review (PMID 34843404)
- IFITM3 (interferon induced transmembrane protein 3): review (PMID 34843404)
- Mgl2: review (PMID 34843404)
- TYROBP (transmembrane immune signaling adaptor TYROBP): review (PMID 34843404)
- Wfdc17: review (PMID 34843404)

Cell type: 11b+ dendritic cell, Kidney
Papers: How Many Cell Types Are in the Kidney and What Do They Do. Annual review of physiology 2021 (PMID 34843404)
